Organism: Xenopus laevis
Source: Alliance of Genome Resources disease annotations
Evidence codes: IEA electronic annotation

Associated genes (33):
- akt1.L (AKT serine/threonine kinase 1 L homeolog): marker via orthology, IEA based on AKT1 (Hsa)
- akt1.S (AKT serine/threonine kinase 1 S homeolog): marker via orthology, IEA based on AKT1 (Hsa)
- alox5.L (arachidonate 5-lipoxygenase L homeolog): marker via orthology, IEA based on ALOX5 (Hsa)
- alox5.S (arachidonate 5-lipoxygenase S homeolog): marker via orthology, IEA based on ALOX5 (Hsa)
- alpl.L (alkaline phosphatase, liver/bone/kidney L homeolog): marker via orthology, IEA based on ALPL (Hsa)
- alpl.S (alkaline phosphatase, liver/bone/kidney S homeolog): marker via orthology, IEA based on ALPL (Hsa)
- casp1.L (caspase 1 L homeolog): marker via orthology, IEA based on CASP1 (Hsa)
- casp1.S (caspase 1 S homeolog): marker via orthology, IEA based on CASP1 (Hsa)
- ccnb1.2.L (cyclin B1 gene 2 L homeolog): marker via orthology, IEA based on CCNB1 (Hsa)
- ccnb1.2.S (cyclin B1 gene 2 S homeolog): marker via orthology, IEA based on CCNB1 (Hsa)
- ccnb1.L (cyclin B1 L homeolog): marker via orthology, IEA based on CCNB1 (Hsa)
- ccnb1.S (cyclin B1 S homeolog): marker via orthology, IEA based on CCNB1 (Hsa)
- ctnnb1.L (catenin beta 1 L homeolog): marker via orthology, IEA based on CTNNB1 (Hsa)
- ctnnb1.S (catenin beta 1 S homeolog): marker via orthology, IEA based on CTNNB1 (Hsa)
- esr1.L (estrogen receptor 1 L homeolog): marker via orthology, IEA based on ESR1 (Hsa)
- esr1.S (estrogen receptor 1 S homeolog): marker via orthology, IEA based on ESR1 (Hsa)
- esr2.L (estrogen receptor 2 L homeolog): marker via orthology, IEA based on ESR2 (Hsa)
- igf2r.L (insulin like growth factor 2 receptor L homeolog): implicated via orthology, IEA based on IGF2R (Hsa)
- mki67.L (marker of proliferation Ki-67 L homeolog): marker via orthology, IEA based on MKI67 (Hsa)
- mki67.S (marker of proliferation Ki-67 S homeolog): marker via orthology, IEA based on MKI67 (Hsa)
- pdgfra.L (platelet derived growth factor receptor alpha L homeolog): marker via orthology, IEA based on PDGFRA (Hsa)
- pdgfra.S (platelet derived growth factor receptor alpha S homeolog): marker via orthology, IEA based on PDGFRA (Hsa)
- pten.L (phosphatase and tensin homolog L homeolog): marker via orthology, IEA based on PTEN (Hsa)
- pten.S (phosphatase and tensin homolog S homeolog): marker via orthology, IEA based on PTEN (Hsa)
- ptges.L (prostaglandin E synthase L homeolog): marker via orthology, IEA based on PTGES (Hsa)
- ptges.S (prostaglandin E synthase S homeolog): marker via orthology, IEA based on PTGES (Hsa)
- ptgs2.L (prostaglandin-endoperoxide synthase 2 L homeolog): marker via orthology, IEA based on PTGS2 (Hsa)
- ptgs2.S (prostaglandin-endoperoxide synthase 2S homeolog): marker via orthology, IEA based on PTGS2 (Hsa)
- rb1.S (retinoblastoma 1 S homeolog): marker via orthology, IEA based on RB1 (Hsa)
- runx3.L (RUNX family transcription factor 3 L homeolog): implicated via orthology, IEA based on RUNX3 (Hsa)
- runx3.S (RUNX family transcription factor 3 S homeolog): implicated via orthology, IEA based on RUNX3 (Hsa)
- sfrp1.L (secreted frizzled-related protein 1 L homeolog): marker via orthology, IEA based on SFRP1 (Hsa)
- sfrp1.S (secreted frizzled-related protein 1 S homeolog): marker via orthology, IEA based on SFRP1 (Hsa)

Further genes annotated to more specific terms (160):
adam9.L, adam9.S, akr1c3.L, amacr.L, anxa1.2.L, anxa1.2.S, anxa1.3.L, anxa1.3.S, anxa1.L, anxa1.S, apex1.L, apex1.S, ar.L, areg.L, areg.S, atm.L, aurka.L, aurka.S, aurkb.L, aurkb.S, bcl2.L, bcl2.S, birc5.L, birc5.S, birc5l.L,
birc5l.S, bnip3.L, bnip3.S, brca1.L, brca2.L, btg2.S, cadm1.L, cadm1.S, carm1.L, carm1.S, casp6.L, ccnd1.L, ccnd1.S, ccnd2.L, ccnd2.S, ccne1.L, ccne1.S, ccng1.L, ccng1.S, cdh1.L, cdh1.S, cdk4.S, cdkn1a.L, cdkn1a.S, cdkn2b.L,
cdkn2b.S, creb3l4.L, creb3l4.S, ctnna1.L, ctnna1.S, cyp19a1.L, dlg1.L, dlg1.S, erbb2.L, erbb2.S, erbb3.L, erbb3.S, erbb4.L, erbb4.S, fancf.L, faslg.L, faslg.S, fgf6.L, fgf6.S, fgf8.L, fgf8.S, flt1.L, flt1.S, fosl1.L, fosl1.S,
fzd4.L, fzd4.S, hdac1.L, hdac1.S, hdac2.L, hdac2.S, hdac6.L, hif1a.L, hif1a.S, il1b.L, il1b.S, lef1.L, lef1.S, map2k4.L, map2k4.S, map2k6.L, map2k7.L, map2k7.S, mgp.L, mgp.S, mlh1.S, mmp2.S, mmp9.2.L, mmp9.2.S, mmp9.S,
msh2.L, notch4.S, nuf2.L, nuf2.S, pak2.L, pak2.S, pdcd1.L, pdcd1.S, pgr.L, pgr.S, phb1.L, phb1.S, prkca.L, prkca.S, prss8.L, prss8.S, ptk2.L, ptk2.S, rela.L, rela.S, skp2.L, slc30a4.L, slc30a4.S, smad10.L, smad10.S,
smad4.L, smad4.S, socs1.L, socs1.S, socs2.L, socs2.S, socs3.L, socs3.S, socs3l.L, socs3l.S, src.L, src.S, srsf1.L, srsf1.S, st14.L, st14.S, stat3.L, tert.L, thrb.L, thrb.S, timp2.L, timp2.S, tlr9.L, top2a.L, tp53.L,
tp53.S, tp63.L, tp63.S, tp73.L, tp73.S, tymp.L, vegfa.L, vegfa.S, xiap.L, xiap.S

Disease: in situ carcinoma
A carcinoma that is an early development defined by the absence of invasion of surrounding tissues.
Identifier: DOID:8719
Synonyms: Intraepithelial Carcinoma; Intraepithelial Neoplasm; Intraepithelial Neoplasms; Preinvasive Carcinoma
Parent terms: is a pre-malignant neoplasm; is a carcinoma
Child terms with annotated genes: oral cavity carcinoma in situ (2); adenocarcinoma in situ (1); prostate carcinoma in situ (51); breast carcinoma in situ (80); uterus carcinoma in situ (66)
